Atelis syndrome 2
Homo sapiens, Rat Genome Database disease ontology annotations

An autosomal recessive disorder characterized by poor overall growth with microcephaly and short stature, dysmorphic facial features, and congenital cardiac defects. Caused by homozygous or compound heterozygous mutation in the SMC5 gene on chromosome 9q21.

Identifier: DOID:9005150
Synonyms: ATELS2; Mosaic Variegated Aneuploidy Syndrome 6; MVA6; POOR GROWTH, MICROCEPHALY, DYSMORPHIC FACIES, AND CARDIAC DEFECTS
Parent terms: is a mosaic variegated aneuploidy syndrome; is a Cardiovascular Abnormalities; is a Atelis syndrome
Evidence codes: IAGP association of genotype and phenotype

Genes annotated directly (1):
- SMC5 (structural maintenance of chromosomes 5): IAGP from ClinVar; IAGP from OMIM; IAGP from ClinVar PMID:25741868
